Ferroptosis suppressors, FerrDb: gene and evidence
Organism: Homo sapiens

STIM1: STIM1 promotes acquired resistance to sorafenib by attenuating ferroptosis in hepatocellular carcinoma [STIM1 promotes SLC7A11, SLC7A11 inhibits Ferroptosis; validated; PMID 39281833]
FOSL1: Fra-1 affects chemotherapy sensitivity by inhibiting ferroptosis in gastric cancer cells [FOSL1 promotes G6PD, G6PD inhibits Ferroptosis; validated; PMID 39624082]
FBXO45: FBXO45 up-regulation reduced ferroptosis of renal fibrocytes [FBXO45 promotes PLK1, PLK1 inhibits Ferroptosis; validated; PMID 38841177]
MED1: Med1 inhibits ferroptosis and alleviates liver injury in acute liver failure via Nrf2 activation [MED1 promotes Nrf2, Nrf2 inhibits Ferroptosis; validated; PMID 38678227]
NEAT1_1: In summary, NEAT1_1 conferred resistance to gefitinib by suppressing ferroptosis in LUAD [NEAT1_1 inhibits miR-338-3p, miR-338-3p inhibits AKR1C1, AKR1C1 inhibits Ferroptosis; validated; PMID 38472205]
Circ_0001944: Circ_0001944 targets the miR-1292-5p/FBLN2 axis to suppress ferroptosis in HCC [Circ_0001944 inhibits Ferroptosis; validated; PMID 39624827]
SLC13A3: Deletion of ACOD1 (an essential enzyme for itaconate synthesis) in macrophages, genetic ablation of SLC13A3 in tumors, or treatment with SLC13A3i sensitize tumors to ferroptosis, curb tumor progression, and bolster ICB effectiveness [SLC13A3 inhibits Ferroptosis; validated; PMID 39515327] SLC13A3 knockdown induces autophagic ferroptosis [SLC13A3 inhibits Ferroptosis; validated; PMID 39215042]
LGR6: LGR6 overexpression inhibited cardiac ferroptosis in diabetic mice [LGR6 inhibits Ferroptosis; validated; PMID 39038735]
CEPT1: Conversely, CEPT1 overexpression suppressed ferroptosis triggered by these ferroptosis inducers [CEPT1 inhibits Ferroptosis; validated; PMID 38430542]
BNIP3: We showed that HIBD induced mitochondrial damage, ROS overproduction, intracellular iron accumulation, lipid peroxidation and ferroptosis, which were significantly reduced by the pretreatment with Tat-SPK2 peptide, and aggravated by the treatment with Mdivi-1 or BNIP3 knockdown [BNIP3 inhibits Ferroptosis; validated; PMID 39179868]
GPX1: GPx1 deficiency confers increased susceptibility to ferroptosis in macrophages from individuals with active Crohn’s disease [GPX1 inhibits Ferroptosis; validated; PMID 39695083]
GSTO2: In addition, ectopic GSTO2 expression counteracted hemin-induced inhibitory effect on cell proliferation and promoting effects on cell apoptosis, inflammation, ferroptosis, and oxidative stress [GSTO2 promotes GPX4, GPX4 inhibits Ferroptosis; validated; PMID 39154227]
UCA1: Taken together, lncRNA UCA1 inhibits oxidative stress and ferroptosis, thereby preventing cardiomyocyte aging [UCA1 promotes NRF2, NRF2 inhibits Ferroptosis; validated; PMID 39538055]
NAA10: NAA10 catalyzes lactylation of NSUN2 rendering cancer cell ferroptosis resistant [NAA10 promotes NSUN2, NSUN2 inhibits Ferroptosis; validated; PMID 39742570]
RFNG: RFNG Regulates the Expression of CDKN1A and SLC7A11 to Inhibit Oxaliplatin-Induced Apoptosis and Ferroptosis [RFNG promotes CDKN1A, CDKN1A inhibits Ferroptosis, RFNG promotes SLC7A11, SLC7A11 inhibits Ferroptosis; validated; PMID 39120977]
KLF2: KLF2 Inhibits Ferroptosis and Improves Mitochondrial Dysfunction in Chondrocyte Through SIRT1/GPX4 Signaling to Improve Osteoarthritis [KLF2 promotes SIRT1, SIRT1 promotes GPX4, GPX4 inhibits Ferroptosis; validated; PMID 39527654]
GPR30: Activation of GPR30 Ameliorates Cerebral Ischemia–Reperfusion Injury by Suppressing Ferroptosis Through Nrf2/GPX4 Signaling Pathway [GPR30 promotes Nrf2, Nrf2 promotes GPX4, GPX4 inhibits Ferroptosis; validated; PMID 39138706]
SCGB1A1: CC16 alleviates PM2.5-induced lung epithelial cell injury and airway inflammation in asthmatic mice by inhibiting ferroptosis [SCGB1A1 promotes Nrf2, Nrf2 inhibits Ferroptosis; validated; PMID 39644566]
LncRNA-HMG: LncRNA-HMG protects CRC cells from ferroptosis [LncRNA-HMG inhibits p53, p53 inhibits SLC7A11, SLC7A11 inhibits Ferroptosis, p53 inhibits VKORC1L1, VKORC1L1 inhibits Ferroptosis; validated; PMID 39307047]
SGK1: SGK1 suppresses ferroptosis in ovarian cancer via NRF2-dependent and -independent pathways [SGK1 promotes Nrf2, Nrf2 inhibits Ferroptosis; validated; PMID 39306614]
UBR5: UBR5 mediates chemoresistance in CRC principally by inhibiting ferroptosis via sustaining Smad3-SLC7A11 signaling [UBR5 promotes Smad3, Smad3 promotes SLC7A11, SLC7A11 inhibits Ferroptosis; validated; PMID 39260061]
DDI2: Loss of DDI2 sensitizes cells to chemical and genetic ferroptosis [DDI2 promotes NFE2L1, NFE2L1 inhibits Ferroptosis; validated; PMID 39384955]
FLVCR2: MFSD7C protects hemolysis-induced lung impairments by inhibiting ferroptosis [FLVCR2 inhibits ACSL4, ACSL4 inhibits GPX4, GPX4 inhibits Ferroptosis; validated; PMID 39300060]
DTX2: Moreover, knockdown of DTX2 promoted ferroptosis in NSCLC cells, which was mitigated by DTX2 overexpression [DTX2 inhibits NCOA4, NCOA4 promotes Ferroptosis; validated; PMID 39366066]
USF1: USF1 Silencing Reduces Ferroptosis Resistance in Prostate Cancer Cells [USF1 promotes BEX1, BEX1 inhibits Ferroptosis; validated; PMID 39385481]
